Organism: Homo sapiens
Source: miEAA, NPInter mature

microRNAs (40):
hsa-miR-433-3p, hsa-miR-324-3p, hsa-miR-154-3p, hsa-miR-10a-3p, hsa-miR-127-5p, hsa-miR-375-3p, hsa-miR-493-5p, hsa-miR-6884-5p, hsa-miR-376a-3p, hsa-miR-23c, hsa-miR-106b-3p, hsa-miR-130a-3p, hsa-miR-23b-3p, hsa-miR-376b-3p, hsa-miR-212-5p, hsa-miR-302a-3p, hsa-miR-181b-3p, hsa-miR-20b-3p, hsa-miR-382-5p, hsa-miR-182-3p, hsa-miR-23a-3p, hsa-miR-425-5p, hsa-miR-487a-3p, hsa-miR-519d-3p, hsa-miR-500b-5p,
hsa-miR-489-3p, hsa-miR-4262, hsa-miR-302d-3p, hsa-miR-299-3p, hsa-miR-144-3p, hsa-miR-93-3p, hsa-miR-362-5p, hsa-miR-485-3p, hsa-miR-106a-3p, hsa-miR-542-3p, hsa-miR-302b-3p, hsa-miR-526b-3p, hsa-miR-202-3p, hsa-miR-372-3p, hsa-miR-10b-3p

microRNA set: NONHSAG044429
